# positive regulation of adenylate cyclase-inhibiting dopamine receptor signaling pathway

Organism: Canis lupus familiaris
Source: Gene Ontology annotations
Aspect: biological process
Evidence codes: IEA electronic annotation

Any process that activates or increases the frequency, rate or extent of adenylate cyclase-inhibiting dopamine receptor signaling pathway.

Genes annotated directly (1):
- PRMT5 (protein arginine methyltransferase 5): involved in, IEA

Identifier: GO:1904992
Synonyms: positive regulation of dopamine receptor, adenylate cyclase inhibiting pathway; positive regulation of dopamine receptor, adenylyl cyclase inhibiting pathway; positive regulation of inhibition of adenylate cyclase activity by dopamine receptor signalling pathway; up regulation of adenylate cyclase-inhibiting dopamine receptor signaling pathway; up regulation of dopamine receptor, adenylate cyclase inhibiting pathway; up regulation of dopamine receptor, adenylyl cyclase inhibiting pathway
Parent terms: is a positive regulation of dopamine receptor signaling pathway; is a regulation of adenylate cyclase-inhibiting dopamine receptor signaling pathway
Regulates: positively regulates adenylate cyclase-inhibiting dopamine receptor signaling pathway
